bone mineralization involved in bone maturation
Xenopus tropicalis, Gene Ontology annotations

The deposition of hydroxyapatite, involved in the progression of the skeleton from its formation to its mature state.

Identifier: GO:0035630
Parent terms: is a bone mineralization; part of ossification involved in bone maturation
Aspect: biological process
Evidence codes: IBA biological aspect of ancestor

Genes annotated directly (1):
- phospho1 (phosphatase, orphan 1): involved in, IBA
